# SPDEF (SAM pointed domain containing ETS transcription factor)

Organism: Homo sapiens
Source: ChEA3 tissue library, endocrine glands
Content: genes co-expressed with the factor in samples of this tissue

Co-expressed genes (300):
LALBA, RPL7P3, UGT2B28, CALML5, C6orf58, CKM, SIX6, RP11-350D17.3, LACRT, IRX1, MYL11, CRISP3, MYH8, MYH7, MYH2, NEB, AZGP1, BPIFB2, ZG16B, PRR27, XIRP1, DMBT1, PIP, LRRC26, TCAP,
MYOM2, PYGM, JPH2, RP11-766F14.2, KLHL41, MYL1, RPL3L, BMPR1AP1, TTN, OBSCN, CA3, AC005086.3, TXLNB, ACTA1, EIF1AD, CFTR, CASQ2, AC073850.6, MB, KRT23, SNRPGP4, MYOM1, KBTBD13, LDB3, PDLIM3,
PPP1R3A, OR5P3, HSPB3, SCN7A, MUC7, RP5-1092L12.2, PIGR, CAPN6, PERM1, SMCO1, PADI2, MYO18B, KLHL40, CALML6, RP1-169K13.3, RHCG, SALL4P7, FGF6, ZP2, DEFA1, RP11-494M8.1, FMO6P, CAV3, RP11-250H24.6, CTD-2146O16.1,
RYR1, FAM3D, AC109631.1, RYR3, AP000925.2, KERA, CH17-472G23.4, FOXI1, KRT4, PAX7, OR5P2, H4C6, CILP, NT5C1A, ASB5, PRH2, ELF5, CASQ1, GPR137C, MYOZ2, RP11-1042B17.2, CACNA1S, OR5P4P, SMYD1, LMOD2,
HJV, CMYA5, TNNC2, COL1A2, SPCS1, TNNC1, ATP2A1, CSRP3, SERBP1P6, COL5A2, H4C13, EEF1B2P8, CDHR5, MYH3, VGLL2, ZNF106, SGCA, ANKRD2, FBXO40, LAMA3, SLC5A1, RP11-744O11.2, MUC5B, RP1-206D15.5, APOLD1,
KRT31, LRRC30, APOBEC2, LAMA2, CRACR2A, SLC12A2, SETP21, MYOM3, KLK1, MYLK2, PCNT, RP11-792A8.3, ARHGAP10, FEM1A, TNN, GRIN1, FOXN4, PES1P2, BEST3, TATDN2P2, OR5G3, PLIN4, TBX15, MFAP5, NRAP,
MYOZ1, ENO3, TATDN2P3, EHF, GASK1A, FTH1P24, NET1, ALPI, MAP2K6, OVCH2, RNF115, SRL, GLRX5, ZFAND5, RP11-479I16.2, CNTNAP3P2, TBC1D8, PRODH, OLFM4, RP11-1029M24.4, ITPRID1, CCL28, IRX2, RP11-430C7.2, CHRNG,
H1-5, KRT14, MYF5, SNRPGP18, ADPRHL1, RP11-777F6.3, PROM1, H1-3, JPH1, FOXO3, TIMM9P2, SLC7A5P2, XPO4, TMEM38A, RP11-18M17.1, UBE2V2P4, RP3-425C14.6, ATP1A2, MYBPC1, COL5A3, RP1-102G20.4, H1-2, SDHAP2, SSXP10, PDE4DIP,
PPP1R8P1, H2AC21, SMTNL2, RP11-312B8.2, ABCA10, STYXL2, SUMO2P8, PDE4D, CEACAM7, COL5A1, RP11-795J1.2, RP11-15J10.9, RP11-203L2.3, CHRM3, ELAPOR1, QKI, RP11-426K3.1, ABRA, RP3-509L4.3, MEOX1, ANKRD23, CFL2, MPZ, H2AC20, RP11-152F13.13,
RBM24, RP11-182I10.2, ZSWIM1, BIN1, TMOD4, ANKRD36C, RP1-179N16.3, DRP2, CHPT1, NDUFB5P2, MYL3, CHODL, SDHCP3, THBS4, ABCA6, CSPG4, CKMT2, TPST2P1, RP11-56B16.2, NFIB, RP11-208G20.3, AGBL1, ATP6V1B1, PPP1R12B, RP11-129G17.2,
ANK2, ASCL3, DMD, ACP4, PELI2, SNX32, LCT, BHLHA15, AIG1P1, TRIM54, SLC1A6, ACSL1, FBXO32, KRT13, PICALM, FUT5, KCNG2, AQP7P4, OR5AU1, AQP7P2, NID1, TNXB, APOA4, MRPS15P1, H2AC19,
CCDC17, COL15A1, CNTF, COL6A3, SYAP1, PDK4, EBF1, DCLK1, TRIM64EP, CYP2J2, TNFRSF11A, GS1-115G20.2, RIF1, KRT18P4, SMARCE1P3, RP3-391O22.3, C1QTNF3, PDLIM5, LINGO3, AC096921.2, GALR2, KDM6A, AC096664.2, PPARGC1A, PPEF2
